Organism: Homo sapiens
Source: miEAA, miRTarBase mature

microRNAs (8):
- hsa-miR-6855-5p
- hsa-miR-4676-5p
- hsa-miR-6858-3p
- hsa-miR-4662a-5p
- hsa-miR-193b-5p
- hsa-miR-3170
- hsa-miR-6890-5p
- hsa-miR-575

microRNA set: ZRANB3
